Organism: Rattus norvegicus
Source: miEAA, GO Annotations indirect mature

microRNAs (1):
- rno-miR-155-5p

microRNA set: maintenance of blood vessel diameter homeostasis by renin-angiotensin (GO:0002034)
